Organism: Homo sapiens
Source: Harmonizome dataset MotifMap Predicted Transcription Factor Targets
Set type: transcription factor
Association: target gene-transcription factor associations predicted using known transcription factor binding site motifs
Measurement: association by computational motif search

Genes (12):
C10orf71, GAS1, MAFB, PXK, RAPGEF4, RETREG2, RTL9, SAMD13, SIX1, SLITRK2, SP9, SPRY1

Gene list: HFH3 (FOXI1)
